Gene list: abnormality of the hip-girdle musculature
Species: Homo sapiens
Database: Harmonizome dataset HPO Gene-Disease Associations
Link: http://compbio.charite.de/hpoweb/showterm?id=HP:0001445
Set type: phenotype
Association: gene-phenotype associations by mapping disease genes to disease phenotypes
Measurement: association by data aggregation

Genes (11):
ANO5, DNAJB6, FKRP, HNRNPDL, LMNA, MYOT, SGCB, SMCHD1, TNPO3, TRIM32, VCP
